# intracellularly phosphatidylinositol-3,5-bisphosphate-gated monatomic cation channel activity

Organism: Xenopus tropicalis
Source: Gene Ontology annotations
Aspect: molecular function
Evidence codes: IBA biological aspect of ancestor; IEA electronic annotation

Enables the transmembrane transfer of cations by a channel that opens when phosphatidylinositol-3,5-bisphosphate has been bound by the channel complex or one of its constituent parts.

Genes annotated directly (2):
- tpcn1 (two pore segment channel 1): enables, IEA
- tpcn2 (two pore segment channel 2): enables, IBA

Identifier: GO:0097682
Synonyms: intracellular phosphatidylinositol-3,5-bisphosphate-sensitive monatomic cation channel activity
Parent terms: is a intracellularly ligand-gated monoatomic ion channel activity; is a ligand-gated monoatomic cation channel activity
